Leukemia_Davies03_25genes
Homo sapiens, GeneSigDB

Table 1. Genes differentially expressed in N  MGUS  and MM Values in -fold change are expressed using the N PC group as the baseline. NA indicates not applicable. * Not a human gene nomenclature database symbol.

Tissue: Leukemia
Study organism: Human
Platform: affy_HG-U95Av2
Source paper: PMID 12947006, Table11

Genes (23):
CACTIN, CD163, CD27, CD5L, CLEC2B, COL11A2, CTSH, FABP4, FNBP1, GLI3, GNL1, HLA-DPA1, HLA-DRA, MARCKS, NME1, PF4, PPBP, PPP1CA, RPL14, SAT1, SELENOP, STK17B, TMSB4X
